Testicular Hydrocele
Homo sapiens, Enrichr library GeDiPNet 2023

Set type: genes associated with a disease
Resource: http://gedipnet.bicnirrh.res.in/

Genes (16):
- VEGFC (vascular endothelial growth factor C)
- EZH2 (enhancer of zeste 2 polycomb repressive complex 2 subunit)
- DIPK1A (divergent protein kinase domain 1A)
- MECOM (MDS1 and EVI1 complex locus)
- KLHL7 (kelch like family member 7)
- PIGN (phosphatidylinositol glycan anchor biosynthesis class N)
- RPL5 (ribosomal protein L5)
- GJC2 (gap junction protein gamma 2)
- AKT1 (AKT serine/threonine kinase 1)
- PIEZO1 (piezo type mechanosensitive ion channel component 1 (Er blood group))
- SOX18 (SRY-box transcription factor 18)
- PEX11B (peroxisomal biogenesis factor 11 beta)
- FLT4 (fms related receptor tyrosine kinase 4)
- PIK3CA (phosphatidylinositol-4,5-bisphosphate 3-kinase catalytic subunit alpha)
- PTEN (phosphatase and tensin homolog)
- ADAMTS3 (ADAM metallopeptidase with thrombospondin type 1 motif 3)
